Organism: Candida dubliniensis CD36
Source: Gene Ontology annotations
Aspect: cellular component
Evidence codes: IEA electronic annotation

Genes annotated directly (1):
- TUB4: part of, IEA

Further genes annotated to more specific terms (3):
CD36_32280 MYO1 SPC98

GO term: gamma-tubulin complex
A multiprotein complex composed of gamma-tubulin and other non-tubulin proteins. Gamma-tubulin complexes are localized to microtubule organizing centers, and play an important role in the nucleation of microtubules. The number and complexity of non-tubulin proteins associated with these complexes varies between species.
Identifier: GO:0000930
Parent terms: is a protein-containing complex; part of microtubule organizing center
Child terms with annotated genes: gamma-tubulin ring complex (4)
